# MP_ABNORMAL_PLATELET_PHYSIOLOGY

Organism: Mus musculus
Source: MSigDB 2026.2.Mm, Mammalian Phenotype Ontology

any functional anomaly of the non-nucleated cells found in the blood and involved in blood coagulation

Members (113):
- Sult1e1 (sulfotransferase family 1E, member 1)
- Adam17 (a disintegrin and metallopeptidase domain 17)
- Treml1 (triggering receptor expressed on myeloid cells-like 1)
- Mertk (MER proto-oncogene tyrosine kinase)
- Bloc1s6 (biogenesis of lysosomal organelles complex-1, subunit 6, pallidin)
- Fads2 (fatty acid desaturase 2)
- Ptgir (prostaglandin I receptor (IP))
- Lcp2 (lymphocyte cytosolic protein 2)
- P2ry1 (purinergic receptor P2Y, G-protein coupled 1)
- Adora2a (adenosine A2a receptor)
- Anxa7 (annexin A7)
- Bloc1s4 (biogenesis of lysosomal organelles complex-1, subunit 4, cappuccino)
- Ache (acetylcholinesterase)
- Mpig6b (megakaryocyte and platelet inhibitory receptor G6b)
- Gsn (gelsolin)
- Pik3cg (phosphatidylinositol-4,5-bisphosphate 3-kinase catalytic subunit gamma)
- Agbl4 (ATP/GTP binding protein-like 4)
- Itgb3 (integrin beta 3)
- Ptgs1 (prostaglandin-endoperoxide synthase 1)
- Bcl2l1 (BCL2-like 1)
- Ranbp10 (RAN binding protein 10)
- Tmem163 (transmembrane protein 163)
- Nbeal2 (neurobeachin-like 2)
- Itga2b (integrin alpha 2b)
- Tubb1 (tubulin, beta 1 class VI)
- Fcer1g (Fc receptor, IgE, high affinity I, gamma polypeptide)
- Rasa3 (RAS p21 protein activator 3)
- Pik3cd (phosphatidylinositol-4,5-bisphosphate 3-kinase catalytic subunit delta)
- Gdf15 (growth differentiation factor 15)
- Arhgef3 (Rho guanine nucleotide exchange factor 3)
- Scube1 (signal peptide, CUB domain, EGF-like 1)
- Unc13d (unc-13 homolog D)
- Cd47 (CD47 antigen (Rh-related antigen, integrin-associated signal transducer))
- Serpind1 (serine (or cysteine) peptidase inhibitor, clade D, member 1)
- Nos2 (nitric oxide synthase 2, inducible)
- Cd59b (CD59b antigen)
- Stx8 (syntaxin 8)
- Svil (supervillin)
- Septin5 (septin 5)
- Emilin1 (elastin microfibril interfacer 1)
- Vtn (vitronectin)
- Mink1 (misshapen-like kinase 1 (zebrafish))
- Dtnbp1 (dystrobrevin binding protein 1)
- Tbxa2r (thromboxane A2 receptor)
- Pik3c2a (phosphatidylinositol-4-phosphate 3-kinase catalytic subunit type 2 alpha)
- Bak1 (BCL2-antagonist/killer 1)
- Rap1b (RAS related protein 1b)
- Rab27b (RAB27B, member RAS oncogene family)
- Itga2 (integrin alpha 2)
- Gp6 (glycoprotein 6 platelet)
- Bloc1s5 (biogenesis of lysosomal organelles complex-1, subunit 5, muted)
- Vps33a (VPS33A CORVET/HOPS core subunit)
- Ptgs2 (prostaglandin-endoperoxide synthase 2)
- Rasgrp2 (RAS, guanyl releasing protein 2)
- Vamp8 (vesicle-associated membrane protein 8)
- Plek (pleckstrin)
- Clic1 (chloride intracellular channel 1)
- Vamp3 (vesicle-associated membrane protein 3)
- Cd40 (CD40 antigen)
- Stim1 (stromal interaction molecule 1)
- F2rl2 (coagulation factor II thrombin receptor like 2)
- Rgs18 (regulator of G-protein signaling 18)
- Hps1 (HPS1, biogenesis of lysosomal organelles complex 3 subunit 1)
- Pear1 (platelet endothelial aggregation receptor 1)
- Pld1 (phospholipase D1)
- Hps3 (HPS3, biogenesis of lysosomal organelles complex 2 subunit 1)
- Babam1 (BRISC and BRCA1 A complex member 1)
- Ptpn9 (protein tyrosine phosphatase, non-receptor type 9)
- Gucy1a1 (guanylate cyclase 1, soluble, alpha 1)
- Vasp (vasodilator-stimulated phosphoprotein)
- St3gal4 (ST3 beta-galactoside alpha-2,3-sialyltransferase 4)
- P2ry12 (purinergic receptor P2Y, G-protein coupled 12)
- Itgb1 (integrin beta 1 (fibronectin receptor beta))
- Plcg2 (phospholipase C, gamma 2)
- Abcg5 (ATP binding cassette subfamily G member 5)
- Gnaz (guanine nucleotide binding protein, alpha z subunit)
- Ap3b1 (adaptor-related protein complex 3, beta 1 subunit)
- Gas6 (growth arrest specific 6)
- Vwf (Von Willebrand factor)
- Capn1 (calpain 1)
- Rab27a (RAB27A, member RAS oncogene family)
- Fermt3 (fermitin family member 3)
- Nt5e (5' nucleotidase, ecto)
- Gpx3 (glutathione peroxidase 3)
- Tec (tec protein tyrosine kinase)
- Mmrn1 (multimerin 1)
- Fga (fibrinogen alpha chain)
- Tpm4 (tropomyosin 4)
- Pik3cb (phosphatidylinositol-4,5-bisphosphate 3-kinase catalytic subunit beta)
- Gucy1b1 (guanylate cyclase 1, soluble, beta 1)
- Ano6 (anoctamin 6)
- Slpi (secretory leukocyte peptidase inhibitor)
- Lat (linker for activation of T cells)
- Alox12 (arachidonate 12-lipoxygenase)
- Or2l13b (olfactory receptor family 2 subfamily L member 13B)
- Fgg (fibrinogen gamma chain)
- Pdlim1 (PDZ and LIM domain 1 (elfin))
- Tbxas1 (thromboxane A synthase 1, platelet)
- F11 (coagulation factor XI)
- Cd40lg (CD40 ligand)
- Gpx1 (glutathione peroxidase 1)
- Gnaq (guanine nucleotide binding protein, alpha q polypeptide)
- Prkcq (protein kinase C, theta)
- Ap3d1 (adaptor-related protein complex 3, delta 1 subunit)
- Adamts13 (ADAM metallopeptidase with thrombospondin type 1 motif 13)
- Entpd1 (ectonucleoside triphosphate diphosphohydrolase 1)
- Emilin2 (elastin microfibril interfacer 2)
- Clec1b (C-type lectin domain family 1, member b)
- Abca1 (ATP-binding cassette, sub-family A member 1)
- Hps4 (HPS4, biogenesis of lysosomal organelles complex 3 subunit 2)
- Mxra7 (matrix-remodelling associated 7)
- Inpp5d (inositol polyphosphate-5-phosphatase D)
- Orai1 (ORAI calcium release-activated calcium modulator 1)

Exact source: MP:0005464
